# TG(18:3(9Z,12Z,15Z)/18:1(9Z)/22:5(7Z,10Z,13Z,16Z,19Z))[iso6]

Organism: Homo sapiens
Source: Harmonizome dataset HMDB Metabolites of Enzymes
Set type: metabolite
Association: protein-metabolite associations by manual literature curation
Measurement: association by literature curation

Genes (26):
APOC2, CEL, CES1, DGAT1, DGAT2, GPAT3, LIPC, LIPE, LIPF, LIPG, LPL, MGLL, MOGAT1, MOGAT2, MOGAT3, MTTP, P4HB, PLB1, PLIN4, PNLIP, PNLIPRP1, PNLIPRP2, PNLIPRP3, PNPLA2, PNPLA3,
PNPLA4

Link: http://www.hmdb.ca/metabolites/HMDB10505
